# PAX3 (paired box 3)

Organism: Homo sapiens
Source: ChEA3, Enrichr query co-occurrence library
Content: the 300 genes that most often appear with the factor in gene lists submitted for enrichment analysis

Co-occurring genes (297):
PAX6, ZIC1, EBF1, NCOA3, TFAP2A, PAX7, PITX2, LEF1, NR2F2, MEIS1, ZEB2, SOX2, POU3F2, SOX9, GATA3, EBF3, ESRRG, PRRX1, ALX4, MECOM, TFAP2B, CDH19, MEIS2, EN1, DLEC1,
EPHA4, POU3F3, GBX2, PRDM16, PDGFRA, FGFR1, ZIC4, SOX11, SLC6A2, TBX15, MSX1, FGFR2, MSX2, ZIC2, SHOX2, TINAGL1, SOX6, PROX1, DDR2, NCAM1, MAF, NFIB, THBS1, ERBB4, MAFB,
KIF26B, CXCR4, NFIA, NTN1, SIX1, GLI3, LHX1, SALL1, FOS, SLIT2, SOX5, OTX2, RUNX1, LHX2, IGFBP5, EBF2, BCL2, PDZRN3, WNT5A, EDNRB, CACNA1A, CCND2, EGFR, NR2F1, IRX3,
FLI1, GLI2, ONECUT2, RARB, NELL2, LMX1A, MITF, PTP4A3, COL2A1, MRTFA, PCDH7, NPPC, HHAT, NEUROG2, RUNX2, FN1, AURKB, FOXG1, OSER1, BMP7, FZD9, PLPPR3, SATB2, PCDHGA5, BCL11A,
GATA6, WT1, PKNOX2, ZFHX4, ZBTB16, RORA, EYA4, PXDN, TBX2, NR4A2, GFRA1, HAND2, NTRK2, DACH1, LHX9, COL3A1, SERPINB8, EPHA5, IRX5, ETS1, BDNF, SFRP1, LMX1B, MEF2C, FOXA1,
LOXL2, FOXP1, TFAP2C, HMGA2, SLIT1, PAX2, RELN, CDH11, EPHA3, PAX5, EN2, COL1A1, RFX4, FOXC1, EGR1, TBX3, CXCL12, LHX5, FBN1, TWIST1, TCF7L2, DLX1, FOXP2, HOXA9, ESR1,
IRX2, CDH6, EPHA7, SOX1, NRG1, MYC, EYA1, LHFPL3, CADPS2, SULF1, KIT, DLX2, PRDM1, NR2E1, FOXD3, GATA4, AFF3, ATF3, NEUROD1, RUNX1T1, EFNA5, GATA2, POU4F1, GREM1, FOXB1,
OTX1, ZIC5, CACNA1E, ZFHX3, MYCN, EGR2, ADAM12, GDNF, PBX1, LRP2, ANK1, PLXNC1, MYB, CELSR1, NR5A2, TNC, EOMES, PCDH17, DCC, HOXA5, LRIG1, PTPRD, FLT1, COL1A2, SIM1,
SEMA6A, KLF4, SP8, KCNMA1, CYP1B1, RBFOX1, EMX2, CADM1, JAG1, HOXB3, ISL1, BMP2, TBX5, AKAP6, BCL11B, ROBO2, COL19A1, TGFB2, INSM1, IGFBP2, LPAR1, FOXC2, UNC5C, CCN2, GAD1,
IRX1, SMAD3, FOXF2, SFRP2, RUNX3, IGF1R, ASCL1, PITX1, TENM4, PLXNA2, PPARG, IRF4, FST, NTM, PTN, NTRK3, PAX9, NR4A3, FGFR3, GRIK5, COL5A2, MET, ETV1, JUN, SNAI2,
CDH4, IGF2, NPAS3, SOX17, TMEFF2, BHLHE40, NR5A1, EPHB1, FEZF2, ADGRL2, TAL1, CDK6, ALDH1A2, SEMA6D, DCLK1, THBS2, EFNA2, SOX10, ROBO1, DKK1, CDKN1A, EFNB2, NFATC1, HOXD10, PPARGC1A,
ID2, NRN1, ID4, NGEF, BMPR1B, HOXA2, FOXA2, LHX8, CDH8, OPCML, BMP4, TWIST2, CCND1, NEFM, CHD6, CELF2, DKK2, BNC2, CYP21A2, FMN2, MN1, RET
